# Ebola 60 min

Organism: Homo sapiens
Source: Enrichr library Enrichr Users Contributed Lists 2020
Set type: gene lists contributed by users
Resource: https://maayanlab.cloud/Enrichr

Genes (517):
ABAT, ABCB4, ABCD3, ABHD12, ABHD2, ACSL6, ADAM12, ADAMTSL4, ADD3, ADM, AHNAK, AHR, ALDH3A2, ALDOC, ALG13, ALOX5AP, AMY1A, AMY1B, AMY1C, AMY2A, AMY2B, ANGEL2, ANKRD28, ANKRD37, ANKRD44,
ANKZF1, ANTXR2, ANXA1, APBB1IP, API5, ARMC8, ARRDC3, ARSG, ARV1, ATF5, ATP10A, AVPI1, B3GNT5, BAG1, BANK1, BANP, BATF, BBX, BCAT1, BCL2A1, BID, BNIP3, BNIP3L, BOLA2, BOLA2B,
BRWD1, CAB39L, CAMK2G, CARD9, CASP8AP2, CBFA2T2, CBLB, CD109, CD180, CD200R1, CD200R1L, CD300A, CD36, CD44, CD53, CDC42EP3, CDK6, CDKL5, CDS1, CEBPB, CENPL, CEP170, CEP57, CFL2, CHCHD7,
CHD2, CHST11, CHSY1, CIITA, CIRBP, CLK3, CLOCK, CNOT6L, COMMD5, CRBN, CREB3L2, CRTC3, CTSC, CUL5, CYBRD1, CYSLTR1, DCUN1D4, DDIT4, DDX17, DEF6, DHRS13, DIS3L, DIS3L2, DNAJA4, DNAJB2,
DNAJB4, DNAJB6, DNASE1L3, DPY19L1, DPY19L3, DUSP6, DYRK2, ECT2, EEF2K, EHD1, EHF, EIF2AK3, EIF2AK4, EIF4E2, EIF5, ELAC1, ELP3, EMP1, ENO2, EPS8, EPSTI1, EVL, EXOSC6, FAABTP, FABP3,
FAM107B, FAM20A, FAM43A, FARP2, FASTKD5, FBXL20, FBXO5, FBXO9, FCRLA, FGD2, FLT1, FMNL2, FMNL3, FNBP1L, FNDC3B, FOSL2, FOXJ2, FOXQ1, FRMD4A, FRS2, FRY, FSD1L, FXYD5, FYN, G0S2,
GADD45G, GATAD2A, GBP1, GBP2, GBP3, GCNT1, GGA2, GIT2, GJB2, GLCCI1, GLIPR1, GLUL, GOSR1, GPI, GPNMB, GPR82, GRB10, GSPT2, GTPBP2, GUCA1A, GUCA1ANB-GUCA1A, GUF1, GYS1, HEY1, HIP1,
HK2, HMBOX1, HSPA1B, HSPA4, HSPH1, IAPP, IER2, IFIH1, IFNAR2, IFRD1, IL16, IL18BP, IL1A, IL1B, IL1RAP, ING3, IRF8, IRS2, ISG20, ITGA5, JUN, JUNB, KCNE3, KCTD11, KISS1R,
KLF12, KLHL24, KLHL28, KRR1, KRT10, KSR1, LILRA1, LILRA2, LILRA3, LILRA4, LILRA6, LILRB1, LILRB2, LILRB5, LIME1, LIN7A, LRRFIP1, LSG1, LY6G5B, LY9, LYST, MAFK, MAML2, MAN1A1, MAN1C1,
MAN2A2, MAP3K5, MAP6D1, MAPKAP1, MASP2, MAT2A, MBNL2, MBP, MCM7, MCM8, MCPH1, MFN1, MGAT2, MGAT4A, MITF, MKNK1, MORF4L2, MOSPD1, MOSPD2, MPEG1, MPO, MREG, MRPS16, MRPS5, MS4A4A,
MS4A4E, MS4A6A, MS4A6E, MSC, MTSS1, MXD1, MXI1, MYADM, MYLIP, MYLK, NAB2, NAGS, NAIP, NAPB, NCAPG2, NCOA5, NDRG1, NEDD4L, NET1, NFE2, NIP7, NLRC5, NLRP1, NOL3, NPEPPS,
NPL, NR2C2, NR3C1, NR4A1, NR4A2, NR4A3, NRIP3, NRP1, NSMAF, NSUN4, NT5DC2, NUB1, NUCB2, NUCKS1, NUDT15, NUP35, OGT, OLR1, ORMDL1, OXR1, P2RY6, P4HA1, PAIP1, PAPOLG, PARP6,
PARP9, PCTP, PDCD1LG2, PDE4B, PDE4D, PDE4DIP, PDE7A, PDK1, PDK3, PDK4, PDSS1, PER1, PFKFB3, PFKFB4, PGM1, PHF10, PHF11, PHF13, PHF21A, PHF23, PHTF2, PIGA, PIGW, PIK3AP1, PLSCR1,
PLXNA1, PMM2, POFUT4, POLD3, POLR1C, POU2F1, PPARD, PPFIA1, PPHLN1, PPIL1, PPIL4, PPME1, PPP1R3B, PRDM2, PREPL, PRKD3, PRPF18, PRPF38A, PSEN2, PSMA3, PSMB9, PTPN2, QSER1, RAB20, RALA,
RAP2B, RARA, RASA4, RASA4B, RASGRP1, RBAK, RFXAP, RHOB, RHOBTB3, RHOT1, RIN3, RIOK2, RIPK1, RLF, RNASE4, RNF103, RNPC3, RRS1, RSBN1, RXRA, RYK, S100PBP, SAMD9L, SCHIP1, SEC22B,
SEC24D, SEMA3C, SEMA4B, SERF1A, SERF1B, SERPINE1, SERTAD2, SESN1, SF1, SFPQ, SIAH2, SIGLEC10, SIGLEC11, SIGLEC16, SLAMF8, SLC12A8, SLC16A6, SLC18A2, SLC19A2, SLC22A4, SLC25A13, SLC25A37, SLC29A1, SLC2A1, SLC2A14,
SLC2A3, SLC30A9, SLC39A10, SLCO4A1, SMCHD1, SNAPC1, SOCS3, SOCS6, SP110, SPAG5, SPECC1, SPRED1, SPRED2, SPRY2, SRXN1, SSBP2, ST8SIA4, STARD4, STARD8, STAT3, STRN3, TAF9B, TARDBP, TCF7L2, TDRD6,
TFB2M, THAP2, TIPE2, TLR4, TMCC1, TMEFF2, TMEM107, TMEM138, TMEM140, TMEM14B, TMEM14C, TMEM14DP, TMEM14EP, TMEM185B, TMEM51, TMEM65, TMEM70, TMTC3, TNFRSF10A, TNFRSF10B, TNFRSF10C, TNFRSF10D, TNPO1, TNS1, TOB1,
TOB2, TPM1, TRAF3IP2, TRERF1, TRIB3, TRPS1, TSC22D3, TSLIG3A, TSN, TSPAN2, TSPYL5, TTC9C, TUBB2B, TUBD1, TUFT1, TUG1, TXNDC5, TXNIP, U2AF1, UBE2E3, UBL3, UGCG, UGP2, USP11, USP37,
USP46, VASH1, VEGFA, VEZT, VGLL4, VMO1, VPS13A, VPS8, WDR3, WDR33, WDR54, WNK1, WSB1, XPO1, YPEL2, YPEL4, ZBTB25, ZBTB41, ZC3H12C, ZC3H6, ZC3HAV1, ZC3HAV1L, ZCCHC7, ZEB2, ZFP36,
ZFP36L1, ZFP90, ZFX, ZNF12, ZNF124, ZNF136, ZNF292, ZNF333, ZNF397, ZNF436, ZNF451, ZNF483, ZNF551, ZNF641, ZNF670, ZNF880, ZXDC
